Phenotype: abnormal Reichert's membrane thickness
Species: Mus musculus
Database: Mouse Genome Informatics, Mammalian Phenotype annotations of single-gene genotypes
Description: anomaly in the width of the extraembryonic basement membrane that forms on the inner surface of the trophectoderm during placenta morphogenesis and is secreted by the distal parietal endoderm
Identifier: MP:0012094
Parent terms: is a abnormal Reichert's membrane morphology
Child terms with annotated genes: increased Reichert's membrane thickness (4); decreased Reichert's membrane thickness (1)

Genes whose perturbation gives this phenotype (1):
- Fktn (fukutin): Fktn<tm1Ttd>/Fktn<tm1Ttd> PMID:15837576

Further genes annotated to more specific terms (5):
Abi1 Dad1 Htt Slc31a1 Smad4
